Vespula squamosa: curated Gene Ontology annotations
Source: UniProt-GOA
Evidence codes: EXP inferred from experiment

extracellular region (cellular component, GO:0005576)
- P0CH86 (Phospholipase A1): located in, EXP PMID:15753912
